NEK3 (NIMA related kinase 3)
Homo sapiens, KEA3, Cheng.KSIN library

Content: kinase-substrate interactions compiled by Cheng and colleagues

Substrates (32):
ARID3A, CC2D1A, CDCA7L, CENPS, CRK, CSDC2, HCLS1, HNRNPK, HSPB1, KAT5, LUZP1, MDM2, METTL3, MIS18BP1, MSANTD2, MTA1, MYRF, NFATC4, NUP35, PAXBP1, PRDM10, PSMA8, RNASEH2C, SMARCAD1, SMARCAL1,
SMPX, URI1, YWHAZ, ZNF213, ZNF765, ZNF81, ZYX
